# endonucleolytic cleavage to generate mature 3'-end of SSU-rRNA from (SSU-rRNA, 5.8S rRNA, LSU-rRNA)

Organism: Schizosaccharomyces pombe
Source: Gene Ontology annotations
Aspect: biological process
Evidence codes: IBA biological aspect of ancestor

Endonucleolytic cleavage at the 3'-end of the SSU-rRNA from an originally tricistronic rRNA transcript that contained the Small Subunit (SSU) rRNA, the 5.8S rRNA, and the Large Subunit (LSU) rRNA in that order from 5' to 3' along the primary transcript, to produce the mature end of the SSU-rRNA.

Genes annotated directly (1):
- rps21 (40S ribosomal protein S21): involved in, IBA

Identifier: GO:0000461
Parent terms: is a endonucleolytic cleavage of tricistronic rRNA transcript (SSU-rRNA, 5.8S rRNA, LSU-rRNA); is a rRNA 3'-end processing; part of maturation of SSU-rRNA from tricistronic rRNA transcript (SSU-rRNA, 5.8S rRNA, LSU-rRNA)
